mitochondrion (part 2 of 4)
Arabidopsis thaliana, Gene Ontology annotations

A semiautonomous, self replicating organelle that occurs in varying numbers, shapes, and sizes in the cytoplasm of virtually all eukaryotic cells. It is notably the site of tissue respiration.

Identifier: GO:0005739
Synonyms: mitochondria
Parent terms: is a intracellular membrane-bounded organelle; part of cytoplasm
Child terms with annotated genes: mitochondrial envelope (438); mitochondrial matrix (160); mitochondrial protein-containing complex (109)
Aspect: cellular component
Evidence codes: EXP inferred from experiment; HDA high-throughput direct assay; IBA biological aspect of ancestor; IDA direct assay; IEA electronic annotation; IMP mutant phenotype; IPI physical interaction; ISM sequence model; ISS sequence or structural similarity; NAS non-traceable author statement; TAS traceable author statement

Genes annotated directly, continued:
- mtLPD2 (lipoamide dehydrogenase 2): is active in, IBA | located in, IDA PMID:11743114; HDA PMID:11743115; HDA PMID:14671022; IDA PMID:14764908; 5 more
- AT5G39960: located in, HDA PMID:21908688
- HEB1: located in, HDA PMID:14671022
- AT5G61370: located in, HDA PMID:21908688; IEA; ISM
- MLP43: located in, HDA PMID:28887381
- PAB5: located in, HDA PMID:28887381
- QUA3: located in, HDA PMID:25293756
- NS1: is active in, IBA | located in, IDA PMID:10824085; IDA PMID:16251277; IEA; ISS PMID:9655910
- EMB2761: located in, IDA PMID:16251277; IEA
- CYSC1: located in, IDA PMID:11743114; HDA PMID:14671022; HDA PMID:18385124; HDA PMID:22923678; 3 more
- AT1G49140: located in, IDA PMID:12837548; HDA PMID:14671022; IEA
- AT1G70810: located in, HDA PMID:28887381
- AT2G21290: located in, NAS PMID:36423343; IEA; ISM
- VDAC2: located in, HDA PMID:14671022; HDA PMID:15276431; IDA PMID:19326079; IDA PMID:21705391; 3 more
- ABCB24: located in, HDA PMID:14671022; IDA PMID:17517886; IEA; ISM
- MCCB: is active in, IBA | located in, TAS PMID:12068107; IDA PMID:14764908; HDA PMID:18385124; ISM
- AT5G65750: is active in, IBA | located in, HDA PMID:14671022; HDA PMID:22923678; IEA; ISM
- LIP1: is active in, IBA | located in, EXP PMID:24872381; IDA PMID:9808738; IEA
- VPS2.1: located in, HDA PMID:28887381
- OXA1 (inner membrane OXA1-like protein): located in, IDA PMID:11148275; HDA PMID:14730085
- CRK3: located in, HDA PMID:28887381
- NTRB (NADPH-dependent thioredoxin reductase B): is active in, IBA | located in, IDA PMID:15642341; IEA; ISM
- PDIL1-4: located in, HDA PMID:12492832; HDA PMID:14671022
- CRY3: located in, IDA PMID:12834405; IEA
- PPR40: located in, IDA PMID:18305213; IEA; ISM
- AT1G67430: located in, HDA PMID:28887381
- AT3G44370: located in, HDA PMID:15276431
- AT1G76550: located in, HDA PMID:28887381
- AT1G75200: located in, HDA PMID:22923678
- LPR2: located in, HDA PMID:28887381
- FRO1: is active in, IBA | located in, IDA PMID:12084824; IDA PMID:12837548; HDA PMID:14671022; HDA PMID:22923678; 1 more
- PHB5: is active in, IBA | located in, HDA PMID:14671022; IDA PMID:17883375
- AT3G26560: located in, HDA PMID:14671022
- AT1G67280: located in, HDA PMID:28887381; ISM
- AT1G56060: located in, IDA PMID:30701352; IEA
- AT1G72530: is active in, IBA | located in, EXP PMID:25583991; IEA
- LTA3: is active in, IBA | located in, HDA PMID:12492832; HDA PMID:14671022; IDA PMID:14764908; HDA PMID:17137349; 4 more
- AT1G55890: is active in, IBA | located in, HDA PMID:14671022; NAS PMID:36423343; IEA; ISM
- HSP70: located in, HDA PMID:17137349
- SPDS2: located in, HDA PMID:28887381
- AT1G30680 (toprim domain-containing protein): located in, EXP PMID:19036033; IEA; ISM
- LOI1: located in, IDA PMID:17213228; ISM
- FUM1: is active in, IBA | located in, HDA PMID:11743115; HDA PMID:12492832; HDA PMID:14671022; HDA PMID:18385124; 5 more
- AT1G34360: is active in, IBA | located in, IDA PMID:25630975; IEA
- ERD14: located in, HDA PMID:28887381
- AT4G15940: is active in, IBA | located in, HDA PMID:11743115; HDA PMID:14671022; IDA PMID:20018591; IEA
- OSB3: located in, IDA PMID:17189341; IEA
- PDK: is active in, IBA | located in, NAS PMID:10737148; IEA; ISM
- OEP16-3: located in, HDA PMID:14671022; HDA PMID:22923678; ISM
- AT4G22310 (Uncharacterized protein family (UPF0041)): is active in, IBA | located in, HDA PMID:14671022; HDA PMID:15276431; HDA PMID:22923678; ISM
- SAG21 (senescence-associated gene 21): is active in, IBA | located in, IDA PMID:21736589; HDA PMID:25005920; IEA
- SERAT2;2: located in, IDA PMID:18753283; IDA PMID:9830017; IEA
- AT1G07930: located in, HDA PMID:14671022
- MFDX1: is active in, IBA | located in, IDA PMID:13677469; ISM
- ASP1: is active in, IBA | located in, HDA PMID:11743115; HDA PMID:14671022; HDA PMID:18385124; HDA PMID:22923678; 2 more
- AT4G05400: located in, HDA PMID:22923678
- SDH1-2: is active in, IBA | located in, HDA PMID:11743115; IDA PMID:12374303; HDA PMID:14671022; HDA PMID:28887381; 1 more
- GAPC1: located in, HDA PMID:12492832; HDA PMID:14671022
- nMAT1: is active in, IBA | located in, IDA PMID:19946041; IDA PMID:22429648; IEA
- SEC6: located in, HDA PMID:28887381
- MINE1: located in, HDA PMID:28887381
- AT2G26240: located in, HDA PMID:15276431; ISM
- AT1G78830: located in, HDA PMID:28887381
- NFU5: is active in, IBA | located in, HDA PMID:17137349; IEA; ISS PMID:12553879; ISS PMID:15031412
- AT5G57300: located in, HDA PMID:11743115; HDA PMID:14671022; ISM
- RPS4: located in, HDA PMID:15276431; IEA; ISM
- GRF10: located in, HDA PMID:17137349
- CIP111: is active in, IDA PMID:40775240
- AT5G06410: located in, IDA PMID:19865480; IEA; ISM
- TIC21: located in, HDA PMID:28887381
- AT2G20270: located in, HDA PMID:28887381
- NDB2: is active in, IBA | located in, IDA PMID:12972666; HDA PMID:14671022; IDA PMID:18703057; HDA PMID:22923678; 2 more
- AT1G23100 (GroES-like family protein): located in, HDA PMID:14671022; HDA PMID:22923678; IEA
- ISU2: located in, IDA PMID:15792798; IEA; ISM
- AT5G14580: is active in, IBA | located in, EXP PMID:15037609; IEA
- AT2G01720 (Ribophorin I): located in, HDA PMID:28887381
- ZEU1: is active in, IBA | located in, IDA PMID:18036198; IEA
- AT1G60770: is active in, IDA PMID:40633123; IBA | located in, HDA PMID:14671022; NAS PMID:36423343; IEA; ISM
- AHL1: located in, HDA PMID:14671022
- PMH2: located in, HDA PMID:11743115; HDA PMID:14671022; IEA
- EMB1467: located in, HDA PMID:11743115; HDA PMID:12492832; IDA PMID:12837548; HDA PMID:14671022; 3 more
- AT5G41170: located in, IDA PMID:33098690; IEA; ISM
- CDSP32: located in, HDA PMID:28887381
- AT1G68820 (Transmembrane Fragile-X-F-associated protein): colocalizes with, IDA PMID:30658512
- GRP4: located in, IDA PMID:11972043; HDA PMID:21908688; IEA
- A/N-InvA: is active in, IBA | located in, IDA PMID:21441406; IEA
- UVR3: located in, IDA PMID:29069446
- AT2G31670: located in, HDA PMID:25293756
- AT1G66940: located in, HDA PMID:28887381
- AT2G40765: located in, HDA PMID:14671022; HDA PMID:15276431
- PAA2: located in, HDA PMID:28887381
- AT1G01970: is active in, IBA | located in, IDA PMID:37096684; ISM
- VSR4: located in, HDA PMID:28887381
- AT4G21020: located in, HDA PMID:25005920
- AT2G30160: located in, IDA PMID:31850005
- SRS: is active in, IBA | located in, IDA PMID:16107332; IDA PMID:16251277; IEA
- ALDH6B2: is active in, IBA | located in, HDA PMID:11743115; HDA PMID:12492832; HDA PMID:14671022; IDA PMID:14764908; 3 more
- DGD1 (UDP-Glycosyltransferase superfamily protein): located in, HDA PMID:14671022
- AT2G15690 (Tetratricopeptide repeat (TPR)-like superfamily protein): located in, IDA PMID:28760958; IEA; ISM
- GR-RBP3: is active in, IBA | located in, IDA PMID:11972043; HDA PMID:14671022; HDA PMID:17137349; EXP PMID:26578708; 1 more
- rpl2: located in, TAS PMID:11719578; NAS PMID:36423343; IEA; ISM
- EMB2730 (Ribonuclease II/R family protein): located in, IDA PMID:15037609; IEA
- AT5G08720: located in, HDA PMID:14671022
- FBA8: located in, IDA PMID:12953116
- AT5G24650 (Mitochondrial import inner membrane translocase subunit Tim17/Tim22/Tim23 family protein): located in, IDA PMID:17098851; ISM
- AT2G45060: located in, HDA PMID:14671022; HDA PMID:22923678
- ABC1: located in, ISS; ISM
- AT2G05530: located in, HDA PMID:28887381
- ATCHX8: located in, HDA PMID:14671022; ISM
- AT1G80230: located in, HDA PMID:11743115; HDA PMID:14671022; HDA PMID:18385124; HDA PMID:22923678; 2 more
- RRG (sporulation protein (DUF155)): located in, IDA PMID:21984726; IEA
- CYP83B1 (cytochrome P450, family 83, subfamily B, polypeptide 1): located in, HDA PMID:14671022
- ACT11: located in, HDA PMID:14671022
- GLX2-5: located in, NAS PMID:16227621; IEA
- AT3G24570: located in, IDA PMID:32647452; ISM
- AT2G34730 (myosin heavy chain-like protein): located in, HDA PMID:14671022
- AT2G39795: located in, HDA PMID:14671022; HDA PMID:22923678; ISM
- AOAT2: located in, HDA PMID:28887381
- TIR: located in, HDA PMID:28887381
- AlaAT1: located in, HDA PMID:11743115; HDA PMID:14671022; HDA PMID:17137349; HDA PMID:18385124; 3 more
- AT1G14560: is active in, IBA | located in, IDA PMID:23590975; ISM
- AT2G42080: located in, IDA PMID:23494613
- FDH: located in, TAS PMID:11074273; HDA PMID:14671022; HDA PMID:18385124; IEA; 1 more
- AT2G09990: located in, HDA PMID:28887381
- TWN2: located in, EXP PMID:10583378; IDA PMID:16251277; HDA PMID:25293756; IEA
- AT5G40660: located in, HDA PMID:21908688; IDA PMID:33193469; IEA; ISM
- AT4G02580: located in, HDA PMID:11743115; HDA PMID:12492832; IDA PMID:12837548; HDA PMID:14671022; 3 more
- TRZ4: is active in, IBA | located in, EXP PMID:19411372; IEA
- ATHXK4: located in, HDA PMID:14671022; IDA PMID:18481082; IEA; ISM
- FH: is active in, IBA | located in, IDA PMID:26517126; IEA; ISM; ISS PMID:15474026 | part of, IDA PMID:26517126
- AT1G74060: located in, HDA PMID:28887381
- AT5G44090 (Calcium-binding EF-hand family protein): located in, HDA PMID:14671022
- NAP1;2: located in, HDA PMID:28887381
- AT4G35850: located in, HDA PMID:11743115; HDA PMID:14671022; IEA; ISM
- PDF1A: is active in, IBA | located in, IDA PMID:11060042; HDA PMID:18385124; IEA; ISM
- AT5G41970: located in, HDA PMID:14671022
- AOX1C: is active in, IBA | located in, HDA PMID:14671022; HDA PMID:22923678; IDA PMID:34367216; ISM
- HSP91: located in, HDA PMID:28887381
- AT1G78140: located in, HDA PMID:28887381
- AT5G08690: located in, EXP PMID:11743114; IDA PMID:12681508; HDA PMID:14671022; HDA PMID:18189341; 2 more
- ATP5: is active in, IBA | located in, IDA PMID:11743114; HDA PMID:11743115; IDA PMID:12681508; HDA PMID:14671022; 4 more
- CR88: located in, HDA PMID:11743115; HDA PMID:14671022; HDA PMID:17137349; HDA PMID:28887381
- INDH: is active in, IBA | located in, IDA PMID:18957412
- AT4G33760: is active in, IBA | located in, IDA PMID:16251277; IDA PMID:31393575; IEA
- AT5G51080: located in, IDA PMID:28939594
- AT5G54780: located in, HDA PMID:14671022
- AT1G76450: located in, HDA PMID:28887381
- ETFALPHA: is active in, IBA | located in, HDA PMID:14671022; IDA PMID:14764908; ISM
- BAG1 (BCL-2-associated athanogene 1): located in, HDA PMID:14671022; ISM
- BCAT-1: is active in, IBA | located in, IDA PMID:12068099; IEA
- AT3G48030: colocalizes with, IDA PMID:28465235
- GPX3: located in, IEA; ISS PMID:14617062
- SKP1: located in, HDA PMID:28887381
- AT1G78260: located in, HDA PMID:28887381
- AT1G48510: located in, IDA PMID:32248588; ISM
- AT4G21170: located in, HDA PMID:21908688
- AT1G45332: is active in, IBA | located in, HDA PMID:11743115; HDA PMID:14671022; HDA PMID:17137349; IEA
- GSTU23: located in, HDA PMID:28887381
- AT3G18410: located in, IDA PMID:12837548; HDA PMID:14671022; IEA
- ARGAH2: located in, HDA PMID:18385124; HDA PMID:25293756; IEA; ISM
- PATL1: located in, HDA PMID:28887381
- SDP6: is active in, IBA | located in, HDA PMID:14671022; HDA PMID:22923678; ISM
- AT4G32605: located in, HDA PMID:18385124; ISM
- AT5G47890: located in, HDA PMID:22923678
- AT5G20090: located in, HDA PMID:15276431; HDA PMID:22923678
- AT3G56840: located in, EXP PMID:24561575; IEA; ISM
- AT5G64320 (Pentatricopeptide repeat (PPR) superfamily protein): located in, IDA PMID:26537562; IEA; ISM
- GRF3: located in, HDA PMID:17137349
- AT3G61360: is active in, IBA | located in, IDA PMID:25888618; ISM
- AT5G07950: is active in, IDA PMID:40775240
- CPN10: is active in, IBA | located in, HDA PMID:12492832; HDA PMID:14671022; HDA PMID:18385124; HDA PMID:22923678; 2 more
- PPR596: is active in, IBA | located in, HDA PMID:21908688; IEA
- AT3G47630: is active in, IBA | located in, IDA PMID:36789486; ISM
- NS2: located in, IDA PMID:10824085
- HPR: located in, HDA PMID:28887381
- AT1G74070: located in, HDA PMID:28887381
- PIP1A: located in, HDA PMID:15276431
- AT5G63620: located in, IDA PMID:28918565
- MGE1 (Co-chaperone GrpE family protein): located in, HDA PMID:14671022; HDA PMID:17137349; HDA PMID:18385124
- RABH1a: located in, HDA PMID:14671022
- AT1G24360: located in, IDA PMID:32245791
- AT1G09575: located in, IDA PMID:28031475
- AT2G31140: is active in, IBA | located in, IDA PMID:28936218; ISM
- AT2G17240: located in, IDA PMID:31937683
- GR-RBP6 (glycine-rich RNA-binding protein 6): is active in, IBA | located in, NAS PMID:36423343; IEA
- AT5G23250: is active in, IBA | located in, HDA PMID:11743115; HDA PMID:14671022; HDA PMID:22923678; HDA PMID:25293756; 2 more
- EDD1 (glycine-tRNA ligase): is active in, IBA | located in, EXP PMID:11278923; IDA PMID:16251277; IEA
- AT4G16450: located in, IDA PMID:12837548; HDA PMID:14671022; HDA PMID:22923678; ISM
- DHS1: located in, HDA PMID:22923678
- CYP706A1: located in, HDA PMID:15276431
- KPHMT1: is active in, IBA | located in, IDA PMID:14675432; IEA
- ABCG7: located in, HDA PMID:28887381
- POLGAMMA2: located in, IDA PMID:16169894; IEA
- NAD-ME2: is active in, IBA | located in, HDA PMID:14671022; HDA PMID:17137349; HDA PMID:22923678; IEA; 1 more
- GRP23: located in, HDA PMID:21908688
- MPK9: located in, HDA PMID:14671022
- SLO2: is active in, IBA | located in, IDA PMID:22540321
- AT3G52570: located in, HDA PMID:17137349; ISM
- AT1G74120: located in, EXP PMID:21464319; IDA PMID:25402171; IEA
- AT5G19150: located in, IDA PMID:24599492
- ALDH10A8: located in, HDA PMID:28887381
- AT5G18250: located in, HDA PMID:15276431
- EMB2794: is active in, IDA PMID:32163154
- TIM50: located in, HDA PMID:14671022; HDA PMID:14730085; HDA PMID:15276431; HDA PMID:22923678; 1 more
- CPK6: located in, HDA PMID:28887381
- CLS: is active in, IBA | located in, IDA PMID:15527784; ISM
- AT3G02330: is active in, IBA | located in, IDA PMID:26048647; IEA; ISM
- TOM20-2: located in, IDA PMID:11743114; IDA PMID:12606038; HDA PMID:14671022; HDA PMID:14730085; 2 more
- PHB6 (prohibitin 6): is active in, IBA | located in, HDA PMID:11743115; HDA PMID:14671022; HDA PMID:15276431; IDA PMID:17883375; 3 more
- SDH2-2: is active in, IBA | located in, IDA PMID:11442063; HDA PMID:14671022; IEA; ISM
- AT2G37230: located in, NAS PMID:36423343; IEA; ISM
- AT1G54220: is active in, IBA | located in, HDA PMID:14671022; IDA PMID:14764908; HDA PMID:18385124; IEA; 1 more
- GH9B7 (glycosyl hydrolase 9B7): located in, HDA PMID:28887381
- FLA7: located in, HDA PMID:28887381
- AT5G08060: located in, HDA PMID:14671022; HDA PMID:22923678
- SERK5: located in, HDA PMID:28887381
- IDH1: is active in, IBA | located in, HDA PMID:11743115; HDA PMID:14671022; HDA PMID:22923678; HDA PMID:25293756; 1 more
- AT2G20760: located in, HDA PMID:28887381
- PMD2: located in, HDA PMID:11743115; HDA PMID:14671022; IDA PMID:22147290; HDA PMID:22923678
- LETM1: is active in, IBA | located in, HDA PMID:14671022; HDA PMID:15276431; HDA PMID:22923678; ISM
- AT5G05520: located in, HDA PMID:22923678
- AT3G01800 (Ribosome recycling factor): located in, HDA PMID:14671022
- AT4G04750: located in, IDA PMID:33032063
- AT3G55650: located in, IDA PMID:12953116
- OASB (O-acetylserine (thiol) lyase B): located in, HDA PMID:11743115; HDA PMID:14671022
- TOC64-V: located in, HDA PMID:14671022; HDA PMID:22923678
- PFD1 (PREFOLDIN 1): located in, HDA PMID:28887381
- AT4G11170: located in, HDA PMID:14671022
- mMDH1: is active in, IBA | located in, IDA PMID:11743114; HDA PMID:11743115; HDA PMID:12492832; HDA PMID:14671022; 3 more
- ETFQO: located in, IDA PMID:16055629; HDA PMID:18385124; IEA; ISM
- AT3G15590: is active in, IBA | located in, HDA PMID:15276431; IDA PMID:35864185; IEA; ISM
- AT5G26830: located in, EXP PMID:10583378; IDA PMID:16251277; IEA
- GCS1: located in, HDA PMID:28887381
- LSM3B: located in, HDA PMID:28887381
- AT1G11390: located in, IDA PMID:32522160
- AT5G15910: located in, HDA PMID:22923678
- GER1: located in, HDA PMID:28887381
- OASC: located in, TAS PMID:10940562; HDA PMID:11743115; HDA PMID:14671022; HDA PMID:17137349; 1 more
- CYP98A3 (cytochrome P450, family 98, subfamily A, polypeptide 3): located in, HDA PMID:15276431
- ATSUV3: located in, IDA PMID:10570936; HDA PMID:21908688; ISM
- AT4G27880 (Protein with RING/U-box and TRAF-like domain): located in, HDA PMID:14671022
- AT1G69800: located in, HDA PMID:28887381
- HXK1 (hexokinase 1): located in, HDA PMID:14671022; TAS PMID:16920781; IDA PMID:18481082; HDA PMID:22923678; 2 more
- COX19-2: located in, IDA PMID:30778722
- CKS: is active in, IBA | located in, HDA PMID:14671022; IDA PMID:21893514
- AGT2: is active in, IBA | located in, HDA PMID:14671022; HDA PMID:18385124; HDA PMID:25293756; IEA; 1 more
- AT1G61980: located in, HDA PMID:14671022
- PHB3: is active in, IBA | located in, IDA PMID:11743114; HDA PMID:11743115; HDA PMID:14671022; HDA PMID:15276431; 3 more
- IDH-III: is active in, IBA | located in, HDA PMID:14671022; IEA
- AT2G45030: is active in, IBA | located in, HDA PMID:11743115; HDA PMID:14671022; IEA
- emb2184 (Ribosomal protein L31): located in, HDA PMID:28887381
- GC1: located in, HDA PMID:28887381
- PIRL8: located in, IDA PMID:34752612; ISM
- NFD3: located in, NAS PMID:36423343; IEA
- CYP711A1: located in, IDA PMID:35046016; ISM
- HIT1: located in, HDA PMID:14671022
- ECH2 (enoyl-CoA hydratase 2): located in, HDA PMID:28887381
- AT3G58830: located in, IDA PMID:29476828; IEA
- AT3G53770: is active in, IBA | located in, HDA PMID:25005920; IEA
- AT2G17190: located in, HDA PMID:28887381
- Tic20-IV: located in, IDA PMID:21874592; ISM
- PAP2: colocalizes with, IPI with RIP1 PMID:28478183; IPI with MORF1 PMID:28478183 | located in, IDA PMID:22269069
- PSAE-2: located in, HDA PMID:28887381
- AT1G14810: located in, HDA PMID:14671022
- AT2G04520: located in, HDA PMID:28887381
- AT3G24506: located in, IDA PMID:31937683
- SIGE: located in, IDA PMID:21123745; IEA
- PDIL1-2: located in, HDA PMID:28887381
- SKIP: located in, HDA PMID:28887381
- SS2: located in, HDA PMID:28887381
- DUT1 (DUTP-PYROPHOSPHATASE-LIKE 1): located in, IDA PMID:35861422
- AT1G71730: located in, HDA PMID:28887381
- GAD3: located in, HDA PMID:28887381
- LETM2: is active in, IBA | located in, HDA PMID:22923678; ISM
- AT1G52620: is active in, IBA | located in, IDA PMID:28332713
- TIM8: located in, HDA PMID:14730085; HDA PMID:22923678
- AT1G79470: located in, HDA PMID:28887381
- AT1G07920: located in, HDA PMID:14671022
- AT1G62910 (Pentatricopeptide repeat (PPR) superfamily protein): is active in, IDA PMID:24506331
- CDC48B: is active in, IDA PMID:40775240
- JAC1: located in, HDA PMID:28887381
- AT1G72660: located in, HDA PMID:28887381
- PGP10: located in, HDA PMID:14671022
- GSTF6: located in, HDA PMID:12492832; HDA PMID:14671022
- MOT1: located in, IDA PMID:18454190
- emb1796: is active in, IBA | located in, HDA PMID:17137349; IDA PMID:28095407; IDA PMID:28760958; IEA; 1 more
- OPR1: located in, HDA PMID:28887381
- AT2G20050: located in, HDA PMID:28887381
- AT2G03510: located in, HDA PMID:28887381
- NEET: located in, IDA PMID:22562611; IEA
- SPP: located in, HDA PMID:14671022
- LON3: located in, HDA PMID:14671022; IEA; ISM
- ABH1: located in, HDA PMID:28887381
- RPF3 (Tetratricopeptide repeat (TPR)-like superfamily protein): located in, IDA PMID:21875896
- AT4G16940: located in, HDA PMID:14671022
- AT2G35120: is active in, IBA | located in, HDA PMID:14671022; HDA PMID:17137349; HDA PMID:18385124; HDA PMID:22923678; 3 more
- AT2G33585: located in, HDA PMID:22923678
- QUA1: located in, HDA PMID:15276431
- AT4G26180: is active in, IBA | located in, IDA PMID:23590975; ISM
- HA9 (H[+]-ATPase 9): located in, HDA PMID:28887381
- AT5G51220: located in, HDA PMID:14671022
- AT1G78620: located in, HDA PMID:28887381
- GPS1: is active in, IBA | located in, IDA PMID:21950843; IEA; ISM
- FRO8: located in, HDA PMID:14671022
- AT1G32470: is active in, IBA | located in, HDA PMID:14671022; HDA PMID:18385124; IEA; ISM
- AT2G05220: located in, HDA PMID:28887381
- emb1027: located in, IDA PMID:16251277; ISS; IEA
- SNC4: located in, HDA PMID:28887381
- AT5G43822: is active in, IBA | located in, IDA PMID:31023726; ISM
- EMB1030 (Alanyl-tRNA synthetase, class IIc): located in, IDA PMID:16251277; IEA
- NOXY2: located in, IDA PMID:23370715; IEA
- AT3G48810 (Pentatricopeptide repeat (PPR) superfamily protein): is active in, IBA | located in, IDA PMID:24958715; ISM
- AT4G00290: is active in, IBA | located in, HDA PMID:22923678
- LpxD1: is active in, IBA | located in, IDA PMID:21709257; IEA
- LOS2: located in, IDA PMID:12953116
- GFA2: located in, IDA PMID:12215516; IEA
- ACT12: located in, HDA PMID:14671022
- SIK1: located in, HDA PMID:14671022
- AT1G66345: colocalizes with, IDA PMID:30053059 | located in, IEA; ISM
- MSD1: is active in, IBA | located in, HDA PMID:11743115; IDA PMID:12606038; HDA PMID:14671022; NAS PMID:9765550; 1 more
- PDCB4: located in, HDA PMID:28887381
- AT1G70650 (Ran BP2/NZF zinc finger-like superfamily protein): located in, HDA PMID:28887381
- GLDH (L-galactono-1,4-lactone dehydrogenase): located in, IDA PMID:12837548; HDA PMID:14671022; HDA PMID:22923678
- AT5G58330: located in, HDA PMID:14671022
- LINC1: located in, HDA PMID:28887381
- LCR69: located in, HDA PMID:28887381
- SHM1: is active in, IBA | located in, HDA PMID:14671022; HDA PMID:18385124; IDA PMID:19223513; IDA PMID:23232097; 1 more
- VPS46.2: located in, HDA PMID:28887381
- AT5G54100: is active in, IBA | located in, IDA PMID:11743114; HDA PMID:14671022; HDA PMID:22923678; IEA; 1 more
- KTI1: located in, HDA PMID:14671022; HDA PMID:28887381
- AT3G03070: located in, HDA PMID:14671022; ISM
- AT2G05590: located in, IDA PMID:30945737; ISM
- AT1G66820: located in, HDA PMID:28887381
- SD3: located in, IDA PMID:22131050; IEA; ISM
- AT3G57785: located in, IDA PMID:12837548; HDA PMID:14671022
- AT4G20830: located in, HDA PMID:15276431
- AT1G74010: located in, HDA PMID:28887381
- PGK: located in, HDA PMID:28887381
- THI1: located in, IDA PMID:11575719; EXP PMID:12482914; IEA
- AT5G52940: located in, IDA PMID:30938771
- AT1G76405: located in, HDA PMID:28887381; ISM
- TIM9: located in, HDA PMID:14730085; IDA PMID:25104724
- PUMP1: colocalizes with, IDA PMID:29371401 | located in, HDA PMID:14671022; HDA PMID:15276431; HDA PMID:22923678; ISM
- rps15ab: located in, NAS PMID:36423343; IEA
- AT2G41670: is active in, IBA | located in, IDA PMID:16849600; IEA; ISM
- APC1: is active in, IBA | located in, IDA PMID:22062157; ISM
- AT3G09700: located in, IDA PMID:36438081; IEA; ISM
- RPF2: located in, IDA PMID:20190079; IEA; ISM
- AT5G64400: located in, IDA PMID:26829715; ISM
- AAC1: located in, HDA PMID:14671022; HDA PMID:15276431; HDA PMID:22923678; ISM
- GYRB2 (DNA GYRASE B2): located in, HDA PMID:14671022; IEA; ISM
- PUR5: located in, HDA PMID:17137349
- IPT7: is active in, IBA | located in, IDA PMID:14726522; IEA
- AT5G41670: located in, HDA PMID:14671022
- RPN1A: located in, HDA PMID:28887381
- AT2G21130: located in, HDA PMID:28887381
- AT1G11630: located in, HDA PMID:14671022; IEA; ISM
- mtHsc70-1: is active in, IBA | located in, HDA PMID:11743115; HDA PMID:14671022; HDA PMID:15276431; HDA PMID:17137349; 4 more
- AT1G23465: located in, IDA PMID:28936218; IEA
- ACO3 (aconitase 3): is active in, IBA | located in, HDA PMID:11743115; HDA PMID:12492832; HDA PMID:14671022; HDA PMID:17137349; 5 more
- AT5G14590: is active in, IBA | located in, HDA PMID:14671022; EXP PMID:21841088; HDA PMID:22923678; IEA
- MTACP-1: is active in, IBA | located in, IDA PMID:32094306; IDA PMID:33768254; IDA PMID:8016262; IEA; 1 more
- AT3G26760: located in, HDA PMID:22923678
- AT3G08610: located in, IDA PMID:12837548; HDA PMID:14671022
- GYRB1: located in, HDA PMID:14671022; IDA PMID:16169894; ISM
- MIRO1: located in, HDA PMID:14671022; HDA PMID:15276431; IDA PMID:18344283; HDA PMID:22923678; 2 more
- MORF3: is active in, IBA | located in, HDA PMID:14671022; EXP PMID:25583991; IEA
- AT5G15640 (Mitochondrial substrate carrier family protein): located in, HDA PMID:14671022; HDA PMID:22923678; ISM
- NADP-ME4 (NADP-malic enzyme 4): located in, HDA PMID:28887381
- UCP2: colocalizes with, IDA PMID:29371401 | located in, ISM
- LHCB2.1 (photosystem II light harvesting complex protein 2.1): located in, HDA PMID:28887381
- VHA-A: located in, HDA PMID:28887381
- WHY3: is active in, IBA | located in, HDA PMID:28887381
- ABCB25: located in, HDA PMID:14671022; HDA PMID:15276431; IDA PMID:17517886; HDA PMID:22923678; 2 more
- AT2G14880 (SWIB/MDM2 domain superfamily protein): located in, HDA PMID:28887381
- AT2G17580: is active in, IBA | located in, IDA PMID:23912222; ISM
- AT3G07480: located in, HDA PMID:11743115; HDA PMID:14671022; HDA PMID:18385124; HDA PMID:22923678; 2 more
- SURF1: located in, HDA PMID:14671022; HDA PMID:22923678; IDA PMID:32248588; ISM
- EMB2421 (FAD/NAD(P)-binding oxidoreductase family protein): located in, IDA PMID:34626646
- RHD6: located in, HDA PMID:14671022
- EMB2785: located in, HDA PMID:22923678
- AT4G35730: located in, HDA PMID:14671022
- CNX3: located in, ISS PMID:7890743 | part of, IDA PMID:23630326
- AT1G79600: located in, HDA PMID:28887381
- AT3G02650: located in, NAS PMID:36423343; IEA; ISM
- PDE345: located in, HDA PMID:12492832; HDA PMID:14671022; HDA PMID:18385124; HDA PMID:28887381
- AT5G08670: located in, EXP PMID:11743114; HDA PMID:12492832; IDA PMID:12681508; HDA PMID:14671022; 7 more
- AT5G03030: located in, IDA PMID:36438081; IEA
- IDH2: is active in, IBA | located in, HDA PMID:14671022; IEA
- PIN1AT: located in, HDA PMID:28887381
- TPI: is active in, IBA | located in, IDA PMID:12953116; HDA PMID:14671022; IEA
- AT1G77090: located in, HDA PMID:28887381
- DL1E: located in, IDA PMID:16824181
- OSB1: located in, IDA PMID:17189341; IEA
- AT3G19480: located in, HDA PMID:14671022
- RABH1d: located in, HDA PMID:14671022
- AT4G22240: part of, IDA PMID:22269069
- ALDH2B4: located in, HDA PMID:11743115; HDA PMID:14671022; HDA PMID:17137349; HDA PMID:18385124; 2 more
- AT3G10260: located in, HDA PMID:14671022
- GAF1 (Polymerase/histidinol phosphatase-like protein): located in, IDA PMID:22509260; IEA
- AT1G07940 (GTP binding Elongation factor Tu family protein): located in, HDA PMID:14671022
- SCA3: located in, HDA PMID:14671022
- AT2G17340: located in, HDA PMID:28887381
- AT1G26710: located in, HDA PMID:14671022
- AT4G32470: located in, HDA PMID:11743115; HDA PMID:14671022; HDA PMID:15276431; HDA PMID:22923678; 1 more
- AT5G25940: located in, HDA PMID:14671022; HDA PMID:15276431; HDA PMID:22923678; IDA PMID:39179507
- NDB1: is active in, IBA | located in, IDA PMID:12972666; IDA PMID:18703057; HDA PMID:22923678; IEA; 1 more
- DWA1: located in, HDA PMID:28887381
- HEMG2: located in, EXP PMID:21841088; IEA; ISM
- GRF5: located in, HDA PMID:17137349
- ISU1 (SufE/NifU family protein): located in, IDA PMID:15792798; ISM
- PHB2: is active in, IBA | located in, HDA PMID:11743115; HDA PMID:14671022; HDA PMID:15276431; IDA PMID:17883375; 2 more
- SHOT1: located in, EXP PMID:21464319; IDA PMID:22942382; IEA
- AT1G21150: located in, IDA PMID:33540552
- AT4G31010: is active in, IBA | located in, IDA PMID:23646912; IEA; ISM
- RPL34: located in, HDA PMID:28887381
- HRS1: is active in, IBA | located in, IDA PMID:16251277; IDA PMID:9684861; IEA
- AT4G27580: located in, IDA PMID:11743114
- AT1G75990: located in, HDA PMID:28887381
- ANK6: located in, IDA PMID:21123745; IDA PMID:29312411; IEA
- AT4G37830: located in, HDA PMID:14671022; ISM
- ABCB23: located in, IDA PMID:17517886; IEA; ISM
- SAPX: located in, IDA PMID:12954611; HDA PMID:14671022; HDA PMID:22923678; IEA
- EMB2247: located in, EXP PMID:16251277; IEA
- ASG7: located in, HDA PMID:14671022
- GLDP2: is active in, IBA | located in, HDA PMID:14671022; HDA PMID:17137349; HDA PMID:18385124; IEA; 1 more
- AT1G51650: located in, IDA PMID:12681508; HDA PMID:14671022; HDA PMID:15276431; IEA; 1 more
- GLDP1: is active in, IBA | located in, HDA PMID:14671022; HDA PMID:18385124; IEA; ISM
- GDH3: is active in, IBA | located in, HDA PMID:14671022
- RGLG4: located in, HDA PMID:28887381
- MC4: located in, HDA PMID:28887381
- AT1G73390: located in, HDA PMID:28887381
- AT2G47380: located in, HDA PMID:14671022; ISM
- CLPX: located in, IDA PMID:11352464; IEA
- ROC2: located in, HDA PMID:22923678
- AT4G36820: located in, IDA PMID:28031475; ISM
- AT3G60960 (Tetratricopeptide repeat (TPR)-like superfamily protein): located in, HDA PMID:14671022; IEA; ISM
- ER: located in, HDA PMID:14671022
- PETE1: located in, HDA PMID:28887381
- AT4G30010: located in, HDA PMID:22923678; ISM
- POP2 (Pyridoxal phosphate (PLP)-dependent transferases superfamily protein): located in, HDA PMID:12492832; HDA PMID:14671022; HDA PMID:22923678; HDA PMID:25293756; 1 more
- SPPA: located in, HDA PMID:28887381
- AT2G21350: located in, HDA PMID:28887381
- CYTC-1: located in, HDA PMID:14671022; HDA PMID:22923678; ISM
- AT5G60390: located in, HDA PMID:14671022
- TPR12: located in, HDA PMID:14671022
- LIP2: is active in, IBA | located in, IDA PMID:11427685; EXP PMID:24872381; IEA
- PIN4: located in, HDA PMID:28887381
- AT1G70600: located in, HDA PMID:28887381
- AT2G04940: located in, HDA PMID:22923678
- EMB3147: located in, IDA PMID:30796840; IDA PMID:32245791
- PANB2: is active in, IBA | located in, IDA PMID:14675432; IEA
- CML30: located in, IDA PMID:22116655
- OVA4 (Nucleotidylyl transferase superfamily protein): is active in, IBA | located in, IDA PMID:16251277; IEA
- AT1G15120: located in, HDA PMID:15276431; ISM
- APS4: located in, HDA PMID:14671022
- AT1G75300: located in, HDA PMID:28887381
- AT2G16460 (coiled-coil 90B-like protein (DUF1640)): located in, IDA PMID:12606038; HDA PMID:14671022; HDA PMID:15276431; HDA PMID:22923678; 1 more
- Hsp70-15: located in, HDA PMID:28887381
- PGN: located in, IDA PMID:21653783
- EMB2768: is active in, IBA | located in, IDA PMID:16251277; IEA
- GLU1: located in, IDA PMID:19223513
- AT2G40800: located in, HDA PMID:14671022; HDA PMID:22923678; IDA PMID:24653731
- AT4G01400: colocalizes with, IDA PMID:30053059 | located in, IEA; ISM
- SPR1: located in, HDA PMID:28887381
- AT5G46920: is active in, IBA | located in, IDA PMID:19946041; HDA PMID:21908688; IEA
- PSB29: located in, HDA PMID:28887381
- EMB1586: located in, IDA PMID:19805190; IEA
- 5-FCL: is active in, IBA | located in, IDA PMID:12207015; IEA
- AT1G76810: located in, HDA PMID:28887381
- AT2G01090: located in, HDA PMID:28887381
- ACD2: located in, IDA PMID:11149948; IDA PMID:16387834
- AT5G17560: located in, IDA PMID:24203231; IEA; ISM
